protein/peptide modification: decreased (menadione)
Saccharomyces cerevisiae S288C, Saccharomyces Genome Database phenotype annotations

Parent terms: is a protein/peptide modification: decreased

Genes whose perturbation gives this phenotype (1):
- HCM1 (Hcm1p): overexpression, classical genetics, decreased protein carbonylation, an indicator of an altered oxidative stress response PMID:20847055
